Organism: Candidozyma auris
Source: Gene Ontology annotations
Aspect: molecular function
Evidence codes: IEA electronic annotation

Genes annotated directly (2):
- CJI97_001197: enables, IEA
- B9J08_001407: enables, IEA

GO term: ER lumen protein retrieval receptor activity
Binding to an endoplasmic reticulum (ER) retention sequence, a short stretch of amino acids found in a protein that acts as a signal to retain the protein within the ER.
Identifier: GO:0046923
Synonyms: endoplasmic reticulum retention sequence binding
Parent terms: is a signal sequence receptor activity
